interaction with host/environment: normal
Candida albicans SC5314, Candida Genome Database phenotype annotations

Processes relating to interaction with the environment or with a host organism.

Genes whose perturbation gives this phenotype (8):
- PHO84 (phosphate transporter): null, homozygous diploid, classical genetics, normal activation of beta-1,3-glucan masking in response to hypoxia PMID:38259065
- RFG1 (HMG domain-containing transcriptional repressor): null, homozygous diploid, classical genetics, wild-type response to farnesol PMID:18424510
- SOD1 (superoxide dismutase): null, homozygous diploid, classical genetics, wild-type reactive oxygen species accumulation during response to macrophages PMID:19019164
- SOD2 (superoxide dismutase): null, homozygous diploid, classical genetics, wild-type reactive oxygen species accumulation during response to macrophages PMID:19019164
- SOD3 (Sod3p): null, homozygous diploid, classical genetics, wild-type reactive oxygen species accumulation during response to macrophages PMID:19019164
- SOD4 (Sod4p): null, homozygous diploid, classical genetics, wild-type reactive oxygen species accumulation during response to macrophages PMID:19019164
- SOD5 (Sod5p): null, heterozygous diploid, classical genetics, wild-type reactive oxygen species accumulation during response to macrophages PMID:19019164
- SOD6 (Sod6p): null, homozygous diploid, classical genetics, wild-type reactive oxygen species accumulation during response to macrophages PMID:19019164
